# Laron syndrome

Organism: Homo sapiens
Source: GenCC gene-disease validity submissions

Genes (1):
- GHR (growth hormone receptor): strong (autosomal recessive, Labcorp Genetics (formerly Invitae)) PMID:121388 PMID:282756; supportive (autosomal recessive, Orphanet) PMID:18406284 PMID:24664892; definitive (autosomal recessive, G2P) PMID:2233903 PMID:2779634; strong (autosomal recessive, PanelApp Australia) PMID:1999489 PMID:7565946

Identifier: MONDO:0009877
